DVT of lower extremities and pulmonary embolism I9 DVTANDPULM
Homo sapiens, Enrichr library UK Biobank GWAS v1

Set type: genes mapped to variants associated with a trait
Resource: https://www.ukbiobank.ac.uk/tag/gwas/

Genes (26):
PROCR, TRIM48, SLC19A2, OR4C13, P2RX3, F11, FGA, FOLH1, SURF6, LRRTM4, PTPRJ, GRK5, OR4A47, SLC44A2, TSPAN15, MADD, RASIP1, ATP1B1, OR4C46, TRIM49B, FGG, DMD, OR4C12, MACROH2A1, F2,
F5
